# NEDD8 activating enzyme activity

Organism: Macaca mulatta
Source: Gene Ontology annotations
Aspect: molecular function
Evidence codes: IBA biological aspect of ancestor; IEA electronic annotation

Catalysis of the initiation of the NEDD8 (RUB1) conjugation cascade.

Genes annotated directly (2):
- NAE1 (NEDD8 activating enzyme E1 subunit 1): enables, IEA | contributes to, IEA
- UBA3 (ubiquitin like modifier activating enzyme 3): enables, IEA; IBA

Identifier: GO:0019781
Synonyms: RUB1 activating enzyme activity
Parent terms: is a ubiquitin-like modifier activating enzyme activity
